renal absorption
Danio rerio, ZFIN single-gene phenotypes, by affected structure or process

A renal system process in which water, ions, glucose and proteins are taken up from the collecting ducts, glomerulus and proximal and distal loops of the nephron. In non-mammalian species, absorption may occur in related structures (e.g. protein absorption is observed in nephrocytes in Drosophila, see PMID:23264686).

Identifier: GO:0070293
Synonyms: nephron absorption; renal reabsorption
Parent terms: is a renal system process
Child terms with annotated genes: renal protein absorption (1)
Aspect: biological process

Genes whose perturbation gives this phenotype (1):
- lrp2a (low density lipoprotein receptor-related protein 2a): (arrested) lrp2a<p5bnc/p5bnc> ZDB-PUB-110503-4; (arrested) lrp2a<mw1/mw1> ZDB-PUB-110503-4
